kccs
Homo sapiens, Harmonizome dataset GeneRIF Biological Term Annotations

Set type: biological term
Association: gene-biological term associations from literature-supported statements describing functions of genes
Measurement: association by literature curation

Genes (10):
OXSR1, SLC12A1, SLC12A2, SLC12A3, SLC12A4, SLC12A5, SLC12A6, SLC12A7, STK39, WNK3
